Organism: Homo sapiens
Source: Rat Genome Database disease ontology annotations
Evidence codes: IAGP association of genotype and phenotype

Genes annotated directly (1):
- CASK (calcium/calmodulin dependent serine protein kinase): IAGP from ClinVar; IAGP from OMIM; IAGP from ClinVar PMID:18414213; 4 more

Disease: FG Syndrome 4
This disease is an X-linked recessive intellectual developmental disorder characterized by congenital hypotonia, constipation, behavioral disturbances, and dysmorphic features.
Identifier: DOID:9001153
Synonyms: FGS4
Parent terms: is a FG syndrome
